# drug psychosis

Organism: Xenopus tropicalis
Source: Alliance of Genome Resources disease annotations
Evidence codes: IEA electronic annotation

Associated genes (6):
- arrb2 (arrestin beta 2): marker via orthology, IEA based on Arrb2 (Rno)
- drd2 (dopamine receptor D2): marker via orthology, IEA based on Drd2 (Rno)
- gad1 (glutamate decarboxylase 1): marker via orthology, IEA based on Gad1 (Rno) | implicated via orthology, IEA based on GAD1 (Hsa)
- gad2 (glutamate decarboxylase 2): implicated via orthology, IEA based on GAD2 (Hsa)
- oprm1 (opioid receptor, mu 1): implicated via orthology, IEA based on OPRM1 (Hsa)
- slc1a2 (solute carrier family 1 member 2): implicated via orthology, IEA based on SLC1A2 (Hsa)

Identifier: DOID:1742
Synonyms: drug-induced psychosis; drug-induced psychotic disorder
Parent terms: is a drug-induced mental disorder
